GO term: ribonucleoprotein complex
Species: Candida dubliniensis CD36
Database: Gene Ontology annotations
Description: A macromolecular complex that contains both RNA and protein molecules.
Identifier: GO:1990904
Synonyms: protein-RNA complex; RNA-protein complex; RNP
Parent terms: is a protein-containing complex
Child terms with annotated genes: spliceosomal complex (28); sno(s)RNA-containing ribonucleoprotein complex (3); small nuclear ribonucleoprotein complex (13); ribonuclease P complex (3); preribosome (3); RNAi effector complex (1); Mei2 nuclear dot complex (6); ribosomal subunit (23); signal recognition particle (5); cytosolic translation preinitiation complex (9)
Aspect: cellular component
Evidence codes: IEA electronic annotation

Genes annotated directly: part of, IEA (5):
RPL8B, RPL82, LHP1, CD36_84320, CD36_81010

Further genes annotated to more specific terms (88):
- PAPalpha
- CD36_33130 (mRNA splicing protein)
- CD36_86730 (uncharacterized protein)
- CD36_64240 (mitochondrial 37S ribosomal protein uS2m)
- CD36_62700 (signal recognition particle subunit)
- CD36_18520 (mRNA splicing protein)
- RPS23A (40S ribosomal protein uS12)
- MDN1 (AAA family ATPase midasin)
- CD36_52430 (uncharacterized protein)
- SSA2 (Hsp70 family chaperone)
- CD36_03170 (polyadenylate-binding protein)
- CD36_11810 (U2-type spliceosomal complex subunit)
- SNP3 (Sm-like protein)
- CD36_01790 (signal recognition particle subunit)
- CD36_15180 (mRNA splicing protein)
- CD36_28330 (ribonuclease P/MRP protein subunit)
- CD36_01950 (uncharacterized protein)
- CD36_29940 (mitochondrial 54S ribosomal protein bL32m)
- SEC65 (RNA-binding signal recognition particle subunit)
- CD36_81480 (DEAH-box ATP-dependent RNA helicase)
- SMX4 (U4/U6-U5 snRNP complex subunit)
- PRP45 (mRNA splicing protein)
- CD36_17280 (U4/U6-U5 snRNP complex subunit)
- CD36_87390 (E3 ubiquitin-protein ligase)
- CD36_11930 (uncharacterized protein)
- RPS21 (40S ribosomal protein uS5)
- RPS9B (40S ribosomal protein uS4)
- RPS20 (40S ribosomal uS10 domain-containing protein)
- CD36_43650 (RNA-binding signal recognition particle subunit)
- MRPL10 (mitochondrial 54S ribosomal protein uL15m)
- LSM6 (U4/U6-U5 snRNP complex subunit)
- CD36_51780 (SF3a splicing factor complex subunit)
- CD36_44570 (U2-type spliceosomal complex subunit)
- CD36_19020 (uncharacterized protein)
- CD36_80410 (mitochondrial 54S ribosomal protein uL2m)
- NIP1 (translation initiation factor eIF3 subunit c)
- CD36_29450 (mitochondrial 37S ribosomal protein uS4m)
- ARC1 (Arc1p)
- CD36_50070 (mitochondrial 54S ribosomal protein uL1m)
- CD36_73530 (CCR4-NOT core subunit)
- CD36_53180 (Sm-like protein)
- CD36_10580 (uncharacterized protein)
- CD36_43180 (mitochondrial 54S ribosomal protein uL22m)
- CD36_02700 (mRNA splicing protein)
- CD36_41270 (uncharacterized protein)
- YST1 (40S ribosomal protein uS2)
- CD36_52900 (mRNA splicing protein)
- MPP10 (rRNA-processing protein)
- CD36_05740 (mitochondrial 37S ribosomal protein uS12m)
- CD36_52600 (U4/U6-U5 snRNP complex subunit)
- CD36_25590 (snoRNA-binding rRNA-processing protein)
- CD36_29400 (RNA-binding snoRNP assembly protein)
- RPS5 (40S ribosomal protein uS7)
- CD36_62050 (uncharacterized protein)
- CD36_60460 (mRNA splicing protein)
- VPS22 (ESCRT-II subunit protein)
- RPL10A (60S ribosomal protein uL1)
- TRY2 (Try2p)
- CD36_02180 (60S ribosomal protein uL24)
- CD36_11670 (uncharacterized protein)
- CD36_50160 (mitochondrial 54S ribosomal protein uL14m)
- CD36_72250 (U6 snRNA complex subunit)
- TIF34 (translation initiation factor eIF3 subunit i)
- PRP8 (U4/U6-U5 snRNP complex subunit)
- CD36_44990 (uncharacterized protein)
- CD36_24560 (uncharacterized protein)
- RPL17B (60S ribosomal protein uL22)
- BUD31 (U2 snRNP complex subunit)
- CD36_70460 (uncharacterized protein)
- RPS3 (40S ribosomal protein uS3)
- TIF35 (translation initiation factor eIF3 subunit g)
- CD36_17600 (uncharacterized protein)
- CD36_64430 (U2 snRNP complex subunit)
- CD36_87330 (uncharacterized protein)
- RPL16A (60S ribosomal protein uL13)
- RPG1A (translation initiation factor eIF3 subunit a)
- SMD2 (mRNA splicing protein)
- SMD3 (mRNA splicing protein)
- HSP60 (chaperone ATPase)
- CD36_80120 (mRNA splicing protein)
- PRT1 (translation initiation factor eIF3 subunit b)
- RPS15 (40S ribosomal protein uS19)
- MRPL33 (mitochondrial 54S ribosomal protein uL30m)
- CD36_85510 (uncharacterized protein)
- CD36_51490 (Nrd1 complex RNA-binding subunit)
- CD36_82830 (RNA-binding protein)
- CD36_34660 (uncharacterized protein)
- SRP54 (RNA-binding signal recognition particle subunit)
